glycogen biosynthetic process (GO:0005978)
Saccharomyces cerevisiae, YeastEnrichr library GO Biological Process 2018

Set type: genes annotated to a Gene Ontology biological process

Genes (9):
- GSY1 (glycogen (starch) synthase GSY1)
- GLG2 (glycogenin glucosyltransferase GLG2)
- GLC8 (PP1-complex regulatory subunit GLC8)
- GSY2 (glycogen (starch) synthase GSY2)
- GLC3 (1,4-alpha-glucan branching enzyme)
- UGP1 (UTP glucose-1-phosphate uridylyltransferase)
- GLG1 (glycogenin glucosyltransferase GLG1)
- PGM2 (phosphoglucomutase PGM2)
- PGM1 (phosphoglucomutase PGM1)
